Gene list: Plexiform Neurofibroma
Species: Homo sapiens
Database: Harmonizome dataset DisGeNET Gene-Disease Associations
Link: https://www.disgenet.org/browser/0/1/0/C0206728
Set type: disease
Association: gene-disease associations curated from genetic association studies
Measurement: genetic association by data aggregation from genome-wide association and other genetic association studies

Genes (44):
SUZ12, AXL, CCN5, TNXB, CCN4, MAP2K7, CDKN2A, SPP1, FN1, SMUG1, ATM, CD274, RUNX1, PDGFRA, BUB1B, S100B, CD36, GLI1, TAGLN, NTRK1, CD68, CMA1, BRD4, NF1, CCN1,
SMARCB1, KIT, PTEN, KITLG, EGFR, SPRED1, OMG, ABCG2, TP53, TOP2A, S100A1, S100A9, SOX9, UHMK1, SOS1, AHR, ADM, ATAD5, TNC
